Toxic Encephalitis
Homo sapiens, Harmonizome dataset DisGeNET Gene-Disease Associations

Link: https://www.disgenet.org/browser/0/1/0/C0154659
Set type: disease
Association: gene-disease associations curated from genetic association studies
Measurement: genetic association by data aggregation from genome-wide association and other genetic association studies

Genes (29):
- NFE2L2 (NFE2 like bZIP transcription factor 2)
- PLAT (plasminogen activator, tissue type)
- ABCB1 (ATP binding cassette subfamily B member 1)
- FOS (Fos proto-oncogene, AP-1 transcription factor subunit)
- NQO1 (NAD(P)H quinone dehydrogenase 1)
- BCHE (butyrylcholinesterase)
- BCL2L1 (BCL2 like 1)
- GABRR2 (gamma-aminobutyric acid type A receptor subunit rho2)
- EGLN1 (egl-9 family hypoxia inducible factor 1)
- ADRA1B (adrenoceptor alpha 1B)
- RNASE6 (ribonuclease A family member 6)
- CCK (cholecystokinin)
- CASP3 (caspase 3)
- PON1 (paraoxonase 1)
- CYP3A5 (cytochrome P450 family 3 subfamily A member 5)
- PRKCD (protein kinase C delta)
- CRISPLD2 (cysteine rich secretory protein LCCL domain containing 2)
- ADCYAP1 (adenylate cyclase activating polypeptide 1)
- PTGES3 (prostaglandin E synthase 3)
- ADD3 (adducin 3)
- TGM1 (transglutaminase 1)
- ALOX5AP (arachidonate 5-lipoxygenase activating protein)
- MTOR (mechanistic target of rapamycin kinase)
- ST8SIA1 (ST8 alpha-N-acetyl-neuraminide alpha-2,8-sialyltransferase 1)
- P2RX1 (purinergic receptor P2X 1)
- TIMP3 (TIMP metallopeptidase inhibitor 3)
- SRSF5 (serine and arginine rich splicing factor 5)
- CD3D (CD3 delta subunit of T-cell receptor complex)
- LAT (linker for activation of T cells)
